# asparaginyl-tRNA aminoacylation

Organism: Xenopus tropicalis
Source: Gene Ontology annotations
Aspect: biological process
Evidence codes: IBA biological aspect of ancestor; IEA electronic annotation

The process of coupling asparagine to asparaginyl-tRNA, catalyzed by asparaginyl-tRNA synthetase. The asparaginyl-tRNA synthetase is a class-II synthetase. The activated amino acid is transferred to the 3'-OH group of an asparagine-accetping tRNA.

Genes annotated directly (2):
- nars1 (asparaginyl-tRNA synthetase 1): acts upstream of or within, IEA | involved in, IBA
- nars2 (asparaginyl-tRNA synthetase 2, mitochondrial): acts upstream of or within, IEA | involved in, IBA

Identifier: GO:0006421
Parent terms: is a tRNA aminoacylation for protein translation
